Organism: Drosophila melanogaster
Source: FlyEnrichr library GO Cellular Component 2018
Set type: genes annotated to a Gene Ontology cellular component

Genes (418):
5-HT1A, 5-HT1B, 5-HT2A, 5-HT2B, 5-HT7, Ae2, AkhR, Alk, alka, Amt, amx, aph-1, AstA-R1, AstA-R2, AstC-R1, AstC-R2, Atet, babo, bdl, beat-Ib, beat-Ic, beat-IIa, Best1, Best2, Best3,
Best4, boss, btl, Ca-alpha1T, Cad74A, Cad86C, Cad87A, Cad88C, Cad89D, Cad96Ca, Cad96Cb, Cad99C, CadN, CadN2, Cals, CCAP-R, CCHa1-R, CCHa2-R, CCKLR-17D1, CG10339, CG10702, CG10738, CG10864, CG1090, CG11425,
CG11426, CG11437, CG11438, CG12061, CG1208, CG1213, CG12290, CG12746, CG13579, CG13887, CG14605, CG14606, CG15406, CG15408, CG15449, CG1688, CG17167, CG31100, CG31183, CG3216, CG32447, CG3277, CG3285, CG33281, CG33282,
CG34357, CG34396, CG42340, CG42594, CG42637, CG43155, CG44325, CG4607, CG5002, CG5404, CG6125, CG6484, CG6927, CG6928, CG7912, CG8249, CG8837, CG8916, CG9628, CG9702, CG9717, Cirl, ClC-a, ClC-c, CNT1,
CNT2, Coq2, CrzR, DAT, Ddr, Dh31-R, Dh44-R1, Dh44-R2, DIP-alpha, DIP-beta, DIP-delta, DIP-epsilon, DIP-eta, DIP-gamma, DIP-iota, DIP-kappa, DIP-lambda, DIP-theta, DIP-zeta, dlg1, dnt, Dop1R1, Dop1R2, Dop2R, DopEcR,
dpr1, dpr11, dpr13, dpr14, dpr17, dpr18, dpr19, dpr2, dpr20, dpr3, dpr5, dpr7, dpr8, dpr9, drl, Drl-2, ds, Dscam1, Dscam2, Dscam3, Dscam4, eag, Egfr, egr, Elk,
emp, Ent2, Eph, Ephrin, Esp, Esyt2, ETHR, FMRFaR, foi, ft, fwe, fz, fz2, GABA-B-R1, GABA-B-R2, galene, Gli, GluClalpha, GluRIA, GluRIB, GluRIIA, GluRIIB, GluRIIC, GluRIID, GluRIIE,
Glut3, Grd, Grip, Gyc32E, Gyc76C, HisCl1, htl, iav, if, Indy, Indy-2, InR, Ir75a, Ir84a, Ir8a, Iyd, kek1, kek2, kek3, kek4, kek5, kek6, Ktch, kug, laza,
lbm, Lcch3, Lgr1, Lgr3, Lgr4, Lkr, mAChR-A, mAChR-B, mAChR-C, Mayo, Mdr49, mew, mGluR, MRP, MsR1, MsR2, MstProx, mth, mthl15, mtt, Mvl, mys, NAAT1, nAChRalpha1, nAChRalpha2,
nAChRalpha3, nAChRalpha4, nAChRalpha5, nAChRalpha6, nAChRalpha7, nAChRbeta1, nAChRbeta2, nAChRbeta3, NaPi-III, Nckx30C, Nct, Ndae1, nebu, Neto, ninaE, Nlg1, Nlg2, Nlg3, Nlg4, Nmdar1, Nmdar2, nompC, NPFR, Nrk, Nrx-IV,
NtR, Oamb, Oatp26F, Oatp30B, Oatp33Ea, Oatp33Eb, Oatp58Da, Oatp58Db, Oatp58Dc, Oatp74D, Oct-TyrR, Octalpha2R, Octbeta1R, Octbeta2R, Octbeta3R, Orai, Ork1, ort, Osi1, Osi10, Osi11, Osi12, Osi13, Osi14, Osi15,
Osi16, Osi17, Osi18, Osi19, Osi2, Osi20, Osi21, Osi22, Osi23, Osi3, Osi4, Osi5, Osi6, Osi7, Osi8, Osi9, para, pasi1, pasi2, Pdfr, PGRP-LA, PGRP-LC, PGRP-LD, PGRP-LF, pHCl-2,
pippin, PK1-R, PK2-R1, PK2-R2, PlexA, PlexB, PMCA, Prestin, Proc-R, Prosap, Psn, ptc, Ptp52F, put, Pvr, rdgB, Rdl, Ret, Rh2, Rh3, Rh4, Rh5, Rh50, Rh6, Rh7,
rk, robo1, Ror, ru, sand, sas, sax, scrib, sdk, SecCl, sei, Sema1a, Sema1b, Sema5c, sev, shg, SIFaR, slif, Sln, smo, smog, SMSr, sNPF-R, Ssk, stan,
sut4, Task6, Task7, Teh1, Teh2, Teh3, Teh4, Tehao, Ten-m, Tie, tipE, TkR86C, TkR99D, tkv, Tl, TM4SF, Toll-4, Toll-9, tor, Tret1-1, Tret1-2, TrissinR, trp, Trpgamma, trpl,
Tsp26A, Tsp29Fa, Tsp29Fb, Tsp2A, Tsp33B, Tsp39D, Tsp3A, Tsp42Ea, Tsp42Eb, Tsp42Ec, Tsp42Ed, Tsp42Ee, Tsp42Ef, Tsp42Eg, Tsp42Eh, Tsp42Ei, Tsp42Ej, Tsp42Ek, Tsp42El, Tsp42En, Tsp42Eo, Tsp42Ep, Tsp42Eq, Tsp42Er, Tsp47F,
Tsp5D, Tsp66E, Tsp68C, Tsp74F, Tsp86D, Tsp96F, Tsp97E, tutl, TyrR, TyrRII, wgn, wit, wls, wun, wun2, yin, Zip71B, zyd

Gene list: integral component of plasma membrane (GO:0005887)
